# Meckel syndrome 3

Organism: Xenopus laevis
Source: Alliance of Genome Resources disease annotations
Evidence codes: IEA electronic annotation

A Meckel syndrome that has material basis in an autosomal recessive mutation of the TMEM67 gene on chromosome 8q22.1.

Associated genes (1):
- tmem67.S (transmembrane protein 67 S homeolog): implicated via orthology, IEA based on TMEM67 (Hsa)

Identifier: DOID:0070117
Synonyms: Meckel-Gruber Syndrome, Type 3; Meckel syndrome type 3; MKS3
Parent terms: is a Meckel syndrome; is a polycystic kidney disease; is a Encephalocele; is a Ciliary Motility Disorders
